# ZNF529 (zinc finger protein 529)

Organism: Homo sapiens
Source: ChEA3 tissue library, innate immunity
Content: genes co-expressed with the factor in samples of this tissue

Co-expressed genes (300):
C3orf70, PCDHA4, SCAI, CNTNAP3B, GPR137C, PLCE1, CDH8, GJC1, ZFP30, XKR4, AS3MT, ZNF445, LRRC49, TLCD5, DISP2, TNRC6B, FAM227A, ZNF470, IFT81, ZNF292, ZFP14, TMEM67, TTLL7, GABRG3, FAM161A,
C12orf76, PTBP2, ZNF385D, MAGI2, ZNF605, SANBR, GPRASP3, GABRB3, INTU, ZNF738, DYNC2LI1, ZNF677, MAP3K9, KLHL7, HUNK, AGO3, SLC7A14, CAV2, RFTN2, CEP97, WDR17, ZNF286A, NPHP1, RGS17, GPR173,
ARMCX4, GARNL3, HACE1, NEGR1, LRRC37BP1, MIGA1, GTF2IRD2B, RPAIN, CCDC90B, IFT22, AP3B2, MBD5, ZNF568, ZNF264, CHRNA7, ZNF326, FER, RBMS3, CFAP263, KMT2A, SULT1C4, SLC29A4, DNAH7, ZNF471, FTO,
ATRX, DNAJC18, LSAMP, CSPG4P12, STK33, ZC3H6, E2F5, HECW1, PROX1, PAAF1, FUT9, PLEKHG4B, RNF157, SVOP, RYR3, EPB41L4A, CCDC180, AKAP9, PDS5B, BCLAF3, CRB1, CEP89, RUFY2, ZNF8, PTGR2,
RPGRIP1L, CHD7, FRRS1L, NCBP2, PSIP1, NKAPD1, MED28, SETBP1, B3GALT1, TMEM106B, ZNF558, SYTL2, SLC4A8, ZNF37BP, TCTN2, ARL10, NEK1, KAT6B, DDX6, ZNF395, SLC12A2, PCDH15, RNF150, CSMD2, ZFHX4,
OGA, PCYT1B, CC2D2A, NME7, DAAM1, AFF3, PCNX4, MACROD2, NUDCD2, AMER2, RIC3, PYGO1, ZNF770, SYT16, ALDH7A1, MLF1, SFT2D3, SLITRK5, ZNF320, IFT38, CACNG8, WNK3, PLEKHG1, TNKS, RIMS1,
BOD1L1, DPY19L3, ZKSCAN1, PCDHB16, MTX3, SREK1, ANKRD12, RO60, NFIB, ATCAY, DOCK7, LIPG, FAM117B, PAWR, SYT5, AASS, RSF1, KATNAL1, BICD1, CNKSR2, DENND5B, IFT172, USP54, TM2D1, NTRK3,
HSPA4L, CECR2, ST8SIA1, ABCA8, CHRM3, PREX2, PLCXD3, MARCHF6, GNG4, ABI2, SKIDA1, ARK2C, EFHC1, TSPAN6, PNN, CLASP2, LRIG2, SCRN3, FBXO3, KLF12, KIF3A, UBE3A, SHANK2, FOXK1, USP49,
LSM14A, CPT1C, GPC2, DMD, CASC3, SOCS7, RCN2, SRCIN1, MYO16, WDR27, ADCY2, KIAA1549, MYT1L, ARHGEF9, ARGLU1, ZNF419, PRKAA2, KCTD1, SRGAP3, PNISR, MATR3, FSD1, MSI2, ZSCAN30, GABRA2,
C17orf75, KBTBD6, GAN, ZNF84, MATN2, PLEKHA6, VMA21, GNAL, ZNF154, SETD5, GPALPP1, C1QTNF6, TLCD2, CFAP300, YES1, SCD5, CLCC1, CH17-5A7.1, KDM5B, RAPGEF4, RFX3, ABLIM1, ZNF532, SLC25A36, FZD3,
CHGB, USP47, ZNG1F, ZNF91, NALF1, DPPA4, ZDBF2, SENP2, SOX4, CEP290, RORA, MICAL3, CSNK1E, NSD3, PM20D2, ZC3H14, VAMP2, KLHL23, MARK1, NF1, FAXC, SCN3B, SCHIP1, ZNF711, OBI1,
IRS1, LINC02210, BACH2, TRPC1, PPIL6, FAM171B, HNRNPDL, TBC1D32, UBN2, NCAM1, MSI1, SCN1A, DRAXIN, CDH6, ZNF74, DLGAP1, CNTNAP2, CREBZF, CHST9, ZC3H13, FAT3, KAT6A, RUFY3, ZNF606, RALGPS1
